GO term: oxidoreductase activity, acting on the CH-CH group of donors
Species: Gallus gallus
Database: Gene Ontology annotations
Description: Catalysis of an oxidation-reduction (redox) reaction in which a CH-CH group acts as a hydrogen or electron donor and reduces a hydrogen or electron acceptor.
Identifier: GO:0016627
Parent terms: is a oxidoreductase activity
Child terms with annotated genes: succinate dehydrogenase activity (2); dihydroorotate dehydrogenase activity (1); oxidoreductase activity, acting on the CH-CH group of donors, NAD or NADP as acceptor (25); oxidoreductase activity, acting on the CH-CH group of donors, oxygen as acceptor (7); oxidoreductase activity, acting on the CH-CH group of donors, quinone or related compound as acceptor (3); steroid dehydrogenase activity, acting on the CH-CH group of donors (3); all-trans-retinol 13,14-reductase activity (1); oxidoreductase activity, acting on the CH-CH group of donors, with a flavin as acceptor (13); protoporphyrinogen oxidase activity (1)
Aspect: molecular function
Evidence codes: IEA electronic annotation

Genes annotated directly: enables, IEA (26):
A0A8V0XAT8 A0A8V0Z9H7 ACAD11 ACAD8 ACAD9 ACADL ACADS ACADSB ACOX1 ACOX2 ACOX3 COX15 DHODH DPYD GCDH IVD LOC121108947 LOC417013 LOC420562 LOC424491 SDHA SRD5A1 SRD5A2 SRD5A3 TECR
TECRL

Further genes annotated to more specific terms (25):
- ACAA1 (acetyl-CoA acyltransferase 1)
- AKR1D1 (aldo-keto reductase family 1 member D1)
- BLVRA (biliverdin reductase A)
- CPOX (coproporphyrinogen oxidase)
- DECR1 (2,4-dienoyl-CoA reductase 1, mitochondrial)
- DECR2 (2,4-dienoyl-CoA reductase 2, peroxisomal)
- DHCR24 (24-dehydrocholesterol reductase)
- DHCR7 (7-dehydrocholesterol reductase)
- DHDH (dihydrodiol dehydrogenase)
- DHRSX (dehydrogenase/reductase X)
- DUS1L (dihydrouridine synthase 1 like)
- DUS2 (dihydrouridine synthase 2)
- DUS3L (dihydrouridine synthase 3 like)
- DUS4L (dihydrouridine synthase 4 like)
- FASN (fatty acid synthase)
- LBR (lamin B receptor)
- MECR (mitochondrial trans-2-enoyl-CoA reductase)
- PECR (peroxisomal trans-2-enoyl-CoA reductase)
- PPOX (protoporphyrinogen oxidase)
- PTGR1 (Prostaglandin reductase 1)
- PTGR2 (prostaglandin reductase 2)
- RETSAT (retinol saturase)
- RSAD1 (radical S-adenosyl methionine domain containing 1)
- SDHB (succinate dehydrogenase complex iron sulfur subunit B)
- ZADH2 (zinc binding alcohol dehydrogenase domain containing 2)
